Organism: Homo sapiens
Source: Enrichr library ClinVar 2025
Set type: genes associated with a disease
Resource: https://www.ncbi.nlm.nih.gov/clinvar/

Genes (25):
FANCM, CHEK2, IGSF10, STAG3, ERCC6, HID1, XRCC2, MCM9, FMR1, FIGLA, HSF2BP, POF1B, C3, MSH4, BRME1, FANCC, CC2D1A, INHA, CHD7, NOBOX, NR5A1, FOXL2, ZNF711, PMM2, DIAPH2

Gene set: PREMATURE OVARIAN FAILURE
